# transcription factor TFIIK complex

Organism: Xenopus tropicalis
Source: Gene Ontology annotations
Aspect: cellular component
Evidence codes: IBA biological aspect of ancestor; IEA electronic annotation

A transcription factor complex that forms part of the holo TFIIH complex. In Saccharomyces/human, TFIIK contains Ccl1p/Cyclin H, Tfb3p/MAT1 and Kin28p/CDK7.

Genes annotated directly (2):
- ccnh (cyclin H): part of, IEA; IBA
- cdk7 (cyclin-dependent kinase 7): part of, IEA; IBA

Identifier: GO:0070985
Synonyms: TFIIK complex
Parent terms: is a RNA polymerase II transcription regulator complex; part of transcription factor TFIIH holo complex
